GO term: trachea development
Species: Homo sapiens
Database: Gene Ontology annotations
Description: The process whose specific outcome is the progression of a trachea over time, from its formation to the mature structure. The trachea is the portion of the airway that attaches to the bronchi as it branches.
Identifier: GO:0060438
Parent terms: is a animal organ development; part of respiratory system development
Child terms with annotated genes: trachea morphogenesis (1); trachea cartilage development (1)
Aspect: biological process
Evidence codes: IDA direct assay; IEA electronic annotation; IMP mutant phenotype

Genes annotated directly (3):
- FOXF1 (forkhead box F1): involved in, IMP PMID:19500772
- ANO1 (anoctamin 1): involved in, IEA
- BMP4 (bone morphogenetic protein 4): acts upstream of or within, IDA PMID:8674409

Further genes annotated to more specific terms (1):
WNT7B
